lipoxygenase pathway
Homo sapiens, Harmonizome dataset GO Biological Process Annotations 2025

The chemical reactions and pathways by which an unsaturated fatty acid (such as arachidonic acid or linolenic acid) is converted to other compounds, and in which the first step is hydroperoxide formation catalyzed by lipoxygenase. (Gene Ontology, GO_0019372)

Link: http://amigo.geneontology.org/amigo/term/GO:0019372
Set type: biological process
Association: gene-biological process associations from curated gene annotations
Measurement: association by literature curation

Genes (10):
- HPGD (15-hydroxyprostaglandin dehydrogenase)
- ALOX15B (arachidonate 15-lipoxygenase type B)
- PTGS2 (prostaglandin-endoperoxide synthase 2)
- GPX1 (glutathione peroxidase 1)
- ALOX15 (arachidonate 15-lipoxygenase)
- GPX4 (glutathione peroxidase 4)
- ALOX12B (arachidonate 12-lipoxygenase, 12R type)
- ALOX5 (arachidonate 5-lipoxygenase)
- ALOXE3 (arachidonate epidermal lipoxygenase 3)
- ALOX12 (arachidonate 12-lipoxygenase, 12S type)
